# phosphoethanolamine N-methyltransferase activity

Organism: Danio rerio
Source: Gene Ontology annotations
Aspect: molecular function
Evidence codes: IEA electronic annotation

Catalysis of the reaction: S-adenosyl-L-methionine + ethanolamine phosphate = S-adenosyl-L-homocysteine + N-methylethanolamine phosphate.

Genes annotated directly (1):
- pmt (phosphoethanolamine methyltransferase): enables, IEA

Identifier: GO:0000234
Parent terms: is a N-methyltransferase activity; is a S-adenosylmethionine-dependent methyltransferase activity
